# regulation of phosphorylation (GO:0042325)

Organism: Rattus norvegicus
Source: miEAA, GO Annotations indirect mature

microRNAs (2):
- rno-miR-199a-5p
- rno-miR-30b-5p
